Organism: Homo sapiens
Source: Harmonizome dataset InterPro Predicted Protein Domain Annotations
Set type: protein domain
Association: protein-protein domain associations by sequence similarity to domain signatures
Measurement: association by computational motif search

Genes (11):
AREL1 FLNA FLNB FLNC MYCBP2 POGLUT2 POGLUT3 TRIM2 TRIM3 TRIM45 TRIM71

Gene list: Filamin/ABP280 repeat-like
Link: https://www.ebi.ac.uk/interpro/entry/IPR017868
